Organism: Rattus norvegicus
Source: Gene Ontology annotations
Aspect: biological process
Evidence codes: IBA biological aspect of ancestor; ISO sequence orthology; ISS sequence or structural similarity

Genes annotated directly (8):
- Plscr1 (phospholipid scramblase 1): acts upstream of or within, ISO | involved in, ISS; IBA; ISO
- Plscr1l1 (phospholipid scramblase 1 like 1): involved in, IBA
- Trpc5 (transient receptor potential cation channel, subfamily C, member 5): involved in, ISO
- Xkr4 (XK related 4): involved in, IBA; ISO
- Xkr6 (XK related 6): involved in, IBA
- Xkr7 (XK related 7): involved in, IBA
- Xkr8 (XK related 8): acts upstream of or within, ISO | involved in, ISO
- Xkr9 (XK related 9): involved in, ISO

GO term: phosphatidylserine exposure on apoptotic cell surface
A phospholipid scrambling process that results in the appearance of phosphatidylserine on the outer leaflet of the plasma membrane of an apoptotic cell, which acts as an 'eat-me' signal for engulfing cells. Phosphatidylserine is exposed on the apoptotic cell surface by a phospholipid scramblase activity.
Identifier: GO:0070782
Synonyms: externalization of phosphatidylserine
Parent terms: is a plasma membrane phospholipid scrambling; part of execution phase of apoptosis
